positive regulation of cardiac muscle hypertrophy
Homo sapiens, Gene Ontology annotations

Any process that increases the rate, frequency or extent of the enlargement or overgrowth of all or part of the heart due to an increase in size (not length) of individual cardiac muscle fibers, without cell division.

Identifier: GO:0010613
Parent terms: is a regulation of cardiac muscle hypertrophy; is a positive regulation of muscle hypertrophy
Regulates: positively regulates cardiac muscle hypertrophy
Child terms with annotated genes: positive regulation of cell growth involved in cardiac muscle cell development (7); positive regulation of cardiac muscle hypertrophy in response to stress (9)
Aspect: biological process
Evidence codes: IC inferred by curator; IDA direct assay; IEA electronic annotation; IGI genetic interaction; IMP mutant phenotype; ISS sequence or structural similarity; TAS traceable author statement

Genes annotated directly (22):
- EDN1 (endothelin 1): involved in, IDA PMID:12847114
- PRKCA (protein kinase C alpha): involved in, ISS; IEA
- NR4A3 (nuclear receptor subfamily 4 group A member 3): involved in, ISS
- BMP10 (bone morphogenetic protein 10): involved in, IMP PMID:17921333; IEA
- ADRA1A (adrenoceptor alpha 1A): involved in, IDA PMID:24567387; IEA
- IL6ST (interleukin 6 cytokine family signal transducer): involved in, TAS PMID:10744750
- ROCK1 (Rho associated coiled-coil containing protein kinase 1): involved in, IMP (part of regulation of angiotensin-activated signaling pathway) PMID:28679962
- TWF1 (twinfilin actin binding protein 1): involved in, IEA
- IGF1 (insulin like growth factor 1): involved in, IDA PMID:19654000; IMP (occurs in blood plasma) PMID:19933931
- ADCY10 (adenylate cyclase 10): involved in, IEA
- PDE9A (phosphodiesterase 9A): involved in, ISS; IEA
- SLC9A1 (solute carrier family 9 member A1): involved in, IMP PMID:21359875
- ROCK2 (Rho associated coiled-coil containing protein kinase 2): involved in, ISS (part of response to transforming growth factor beta)
- CAMK2D (calcium/calmodulin dependent protein kinase II delta): involved in, IMP PMID:17179159
- MIR21 (microRNA 21): involved in, ISS
- MTPN (myotrophin): involved in, IMP PMID:10329199; IEA
- ADRA1B (adrenoceptor alpha 1B): involved in, IDA PMID:24567387; IEA
- PARP1 (poly(ADP-ribose) polymerase 1): involved in, ISS; IEA
- HAND2 (heart and neural crest derivatives expressed 2): involved in, IDA (occurs in neonate stage) PMID:24161931; IGI with UniProtKB:P63328 PMID:24161931; IGI with MEF2A (occurs in neonate stage) PMID:24161931
- ARRB2 (arrestin beta 2): involved in, IC PMID:10644702
- MEF2A (myocyte enhancer factor 2A): involved in, IDA (occurs in neonate stage) PMID:24161931; IGI with HAND2 (occurs in neonate stage) PMID:24161931
- AGT (angiotensinogen): involved in, ISS

Complexes and other annotated entities (1):
- hsa-miR-155-5p: acts upstream of, ISS; ISS (occurs in neonate stage; occurs in cardiac muscle cell)

Further genes annotated to more specific terms (12):
- AKAP6 (A-kinase anchoring protein 6)
- APLNR (apelin receptor)
- MIR17 (microRNA 17)
- MIR199A1 (microRNA 199a-1)
- MIR19A (microRNA 19a)
- MIR19B1 (microRNA 19b-1)
- MIR208A (microRNA 208a)
- MIR20A (microRNA 20a)
- MIR214 (microRNA 214)
- MIR34B (microRNA 34b)
- MIR34C (microRNA 34c)
- TRPC3 (transient receptor potential cation channel subfamily C member 3)
